Organism: Homo sapiens
Source: Rat Genome Database disease ontology annotations
Evidence codes: IAGP association of genotype and phenotype

Genes annotated directly (1):
- EIF3F (eukaryotic translation initiation factor 3 subunit F): IAGP from ClinVar; IAGP from OMIM; IAGP from ClinVar PMID:25741868

Disease: autosomal recessive intellectual developmental disorder 67
An autosomal recessive intellectual developmental disorder that has material basis in homozygous mutation or compound heterozygous mutation in the EIF3F gene on chromosome 11p15.
Identifier: DOID:0081228
Synonyms: EIF3F-RELATED CONDITION; Mental Retardation, Autosomal Recessive 67; MRT67
Parent terms: is a autosomal recessive intellectual developmental disorder
